# short retina cone cell outer segment

Organism: Mus musculus
Source: Mouse Genome Informatics, Mammalian Phenotype annotations of single-gene genotypes

decreased length of the retinal cone cell outer segment

Genes whose perturbation gives this phenotype (8):
- Slc24a1 (solute carrier family 24 (sodium/potassium/calcium exchanger), member 1): Slc24a1<tm1Xen>/Slc24a1<tm1Xen> PMID:26246500
- Rs1 (retinoschisis (X-linked, juvenile) 1 (human)): Rs1<tm1.1Rom>/Y PMID:31174210; Rs1<tm2.1Rom>/Y PMID:31174210; Rs1<tm3.1Rom>/Y PMID:31174210
- Atp8a2 (ATPase, aminophospholipid transporter-like, class I, type 8A, member 2): Atp8a2<wl-vmd>/Atp8a2<wl-vmd> PMID:28839191
- Mef2d (myocyte enhancer factor 2D): Mef2d<tm1.2Tfur>/Mef2d<tm1.2Tfur> PMID:25757744
- Cngb3 (cyclic nucleotide gated channel beta 3): Cngb3<tm1Dgen>/Cngb3<tm1Dgen> PMID:19767295
- Mirc40: Mirc40<tm1Jzb>/Mirc40<tm1Jzb> PMID:28559309
- Prom1 (prominin 1): Prom1<tm1Pec>/Prom1<tm1Pec> PMID:19228982
- Chd7 (chromodomain helicase DNA binding protein 7): Chd7<Gt(S20-7E1)Sor>/Chd7<+> PMID:36343670

Identifier: MP:0014333
Synonyms: decreased retinal cone cell photoreceptor outer segment length; reduced retinal cone cell photoreceptor outer segment length; short COS
Parent terms: is a abnormal retina cone cell outer segment morphology; is a short photoreceptor outer segment
